Malignant Fever
Rattus norvegicus, Rat Genome Database disease ontology annotations

Identifier: DOID:9005320
Synonyms: Fulminating hyperpyrexia; Pharmacogenic myopathy
Parent terms: is a malignant hyperthermia
Evidence codes: ISO sequence orthology

Genes annotated directly (1):
- Ryr1 (ryanodine receptor 1): ISO from ClinVar PMID:10051009; ISO from ClinVar PMID:30291343; ISO from ClinVar PMID:30864471; 2 more
